Organism: Mus musculus
Source: CellMarker 2.0
Tissue: Adipose tissue
Condition: normal

Marker genes (8):
- Ptprc (protein tyrosine phosphatase receptor type C): experiment (PMID 24999489)
- Eng (endoglin): reported as CD105; experiment (PMID 24814017, 24999489)
- Cd34 (CD34 antigen): experiment (PMID 24999489, 27569972)
- Nt5e (5' nucleotidase, ecto): reported as CD73; experiment (PMID 24814017)
- Tgfbr2 (transforming growth factor, beta receptor II): experiment (PMID 31340667)
- Cd44 (CD44 antigen): experiment (PMID 24999489, 27569972, 28921810)
- Col3a1 (collagen, type III, alpha 1): experiment (PMID 31340667)
- Thy1 (thymus cell antigen 1, theta): reported as CD90; experiment (PMID 27569972, 28921810)

Cell type: Mesenchymal stem cell, Adipose tissue
Cell Ontology: CL:0000134
Papers: Coculture with embryonic stem cells improves neural differentiation of adipose tissue-derived stem cells. Neuroscience 2014 (PMID 24814017) | Adipose derived mesenchymal stem cells efficiently rescue carbon tetrachloride-induced acute liver failure in mouse. TheScientificWorldJournal 2014 (PMID 24999489) | Transplantation of Adipose-Derived Mesenchymal Stem Cells Efficiently Rescues Thioacetamide-Induced Acute Liver Failure in Mice. Transplantation proceedings 2016 (PMID 27569972) | Bones Morphogenic Protein-4 and retinoic acid combined treatment comparative analysis for in vitro differentiation potential of murine mesenchymal stem cells derived from bone marrow and adipose tissue into germ cells. Microscopy research and technique 2017 (PMID 28921810) | Single-Cell RNA-Sequencing and Metabolomics Analyses Reveal the Contribution of Perivascular Adipose Tissue Stem Cells to Vascular Remodeling. Arteriosclerosis, thrombosis, and vascular biology 2019 (PMID 31340667)
